polycystic kidney disease 2
Xenopus laevis, Alliance of Genome Resources disease annotations

A autosomal dominant polycystic kidney disease that has material basis in autosomal dominant inheritance of mutation in the PKD2 gene on chromosome 4q22.1.

Identifier: DOID:0110859
Synonyms: adult polycystic kidney disease type 2; adult polycystic kidney disease, type II; APKD2; PKD2; polycystic kidney disease, type 2; polycystic kidney, type 2 autosomal dominant disease
Parent terms: is a autosomal dominant polycystic kidney disease
Evidence codes: IEA electronic annotation

Associated genes (1):
- pkd2.L (polycystin 2, transient receptor potential cation channel L homeolog): implicated via orthology, IEA based on PKD2 (Hsa)
